Organism: Drosophila melanogaster
Source: FlyEnrichr library GO Biological Process GeneRIF Predicted zscore
Set type: genes predicted for the term from their co-expression with genes already linked to it

Genes (48):
Mmp1, loj, GILT1, Gli, stck, sas, magu, pix, Egfr, ss, Nep2, Or42b, SkpA, dj-1beta, SelG, Ir25a, mav, exd, bowl, Ilp2, Dll, GILT3, Obp69a, Prx3, Or47b,
Inx3, GNBP3, CG17919, vari, Thor, AdamTS-A, Ufm1, Cad99C, jhamt, Snmp1, Arl1, Inx2, bou, sinu, Or92a, tsl, Dredd, GstO2, ATPsynF, tkv, Gfat1, GstE14, Sps2

Gene set: cellular response to nutrient levels (GO:0031669)
